Compound: L-162,313
Species: Homo sapiens
Database: DSigDB
Evidence: ChEMBL activity

Targets (5):
- ATAD5 (ATPase family AAA domain containing 5): Potency 12990.0 nM
- CYP1A2 (cytochrome P450 family 1 subfamily A member 2): AC50 31622.8 nM
- CYP2C9 (cytochrome P450 family 2 subfamily C member 9): AC50 12589.2 nM; Potency 12589.3 nM
- CYP3A4 (cytochrome P450 family 3 subfamily A member 4): AC50 3162.28 nM; Potency 3162.3 nM
- NPSR1 (neuropeptide S receptor 1): Potency 12589.3 nM
